Organism: Mus musculus
Source: Alliance of Genome Resources curated wild-type expression (part 3 of 17)
Aspect: anatomical structure
Further genes annotated only to more specific terms: 3832

Genes expressed here, continued:
- Sorcs2: (TS28, northern) PMID:11165493; (TS28, RNA in situ) PMID:11165493; 2 more
- Ppp2r5b: (TS28, northern) PMID:15095873; (TS23, RNA in situ) PMID:21267068
- Sardh: (TS28, RT-PCR) PMID:34702858; (TS25, RT-PCR) PMID:34702858; 4 more
- Zfyve9: (TS28, western) PMID:25170969; (TS28, RT-PCR) PMID:25170969
- Dnm1: (TS27, RT-PCR) PMID:20700442; (TS25, RT-PCR) PMID:20700442; 3 more
- Smarca5: (TS27, northern) PMID:11359880; (TS28, northern) PMID:11359880; 1 more
- Lca5: (TS28, RT-PCR) PMID:12466854; (TS17, RNA in situ) PMID:12466854
- Itpr1: (TS26, RT-PCR) PMID:11860456; (TS19, western) PMID:11860456; 15 more
- Atp10a: (TS28, RT-PCR) PMID:18166085; (TS28, northern) PMID:18166085
- B4galt5: (TS19, northern) PMID:11145975; (TS28, RNA in situ) PMID:11145975; 4 more
- Kcnd1: (TS28, northern) PMID:1383027; (TS27, northern) PMID:1383027
- Hmgxb4: (TS28, western) PMID:38644513; (TS26, RNA in situ) PMID:24952961; 4 more
- Smad3: (TS24, RNA in situ) PMID:24952961; (TS19, RNA in situ) PMID:24952961; 3 more
- Maz (MYC-associated zinc finger protein (purine-binding transcription factor)): (TS21, RNA in situ) PMID:24952961; (TS26, RNA in situ) PMID:24952961; 3 more
- Kcmf1: (TS28, RT-PCR) PMID:18603407
- Gata6os: (TS20, RT-PCR) PMID:24939938; (TS28, RT-PCR) PMID:24939938
- Map3k5: (TS28, northern) PMID:9367868; (TS25, immunohistochemistry) PMID:9367868
- Lipn: (TS28, knock-in reporter) PMID:24194600
- Dcun1d1: (TS28, northern) PMID:10777668
- Cyp26b1: (TS21, RNA in situ) PMID:24952961; (TS26, RNA in situ) PMID:24952961; 4 more
- Esrrg: (TS19, RNA in situ) PMID:24952961; (TS24, RNA in situ) PMID:24952961; 7 more
- Sox17: (TS21, RNA in situ) PMID:24952961; (TS19, RNA in situ) PMID:24952961; 3 more
- Mxd3: (TS19, RNA in situ) PMID:24952961; (TS26, RNA in situ) PMID:24952961; 3 more
- Med15: (TS28, RT-PCR) PMID:14614146; (TS20, RT-PCR) PMID:14614146; 3 more
- Mir376a: (TS27, RT-PCR) PMID:19264764
- Cdc34: (TS28, knock-in reporter) PMID:24194600
- Fgd5 (FYVE, RhoGEF and PH domain containing 5): (TS28, RT-PCR) PMID:22328776
- Iqsec1: (TS27, RT-PCR) PMID:30674481
- Lmtk3: (TS28, RNA in situ) PMID:24952961; (TS19, RNA in situ) PMID:24952961; 3 more
- Zmiz2: (TS28, knock-in reporter) PMID:24194600; (TS20, RNA in situ) PMID:18053775; 1 more
- Nutf2: (TS23, RNA in situ) PMID:21267068; (TS28, knock-in reporter) PMID:24194600; 1 more
- Abcf1: (TS28, knock-in reporter) PMID:28542262
- Pdzrn3 (PDZ domain containing RING finger 3): (TS28, northern) PMID:17576800; (TS28, western) PMID:17576800
- Magee1: (TS28, RT-PCR)
- Ankhd1: (TS21, RT-PCR) PMID:16033648; (TS27, RT-PCR) PMID:16033648
- Lmnb1: (TS28, RT-PCR); (TS25, western) PMID:26510501
- Nr1h3: (TS26, RNA in situ) PMID:24952961; (TS28, RNA in situ) PMID:24952961
- Pcdhgb6: (TS28, northern) PMID:15964765; (TS25, northern) PMID:15964765; 1 more
- Lonrf2: (TS23, RNA in situ) PMID:21267068
- Rtkn: (TS28, RT-PCR)
- Atp2a2: (TS28, knock-in reporter) PMID:24194600; (TS28, western) PMID:34104969
- Dtna: (TS23, immunohistochemistry) PMID:15261837; (TS21, immunohistochemistry) PMID:15261837; 2 more
- Zfp536: (TS23, RNA in situ) PMID:21267068; (TS28, western) PMID:19398580; 3 more
- Inpp5a: (TS28, RT-PCR) PMID:26051944
- Etv3l: (TS24, RNA in situ) PMID:24952961; (TS19, RNA in situ) PMID:24952961; 3 more
- Chst10: (TS24, RT-PCR) PMID:17883393; (TS22, RT-PCR) PMID:17883393; 4 more
- Vps13c: (TS28, knock-in reporter) PMID:24194600; (TS28, RT-PCR) PMID:37573958
- Hrh1: (TS26, RNA in situ) PMID:24952961; (TS28, RNA in situ) PMID:24952961; 1 more
- Sox12: (TS26, RNA in situ) PMID:24952961; (TS26, RNA in situ) PMID:18403418; 8 more
- Uqcc1: (TS20, RNA in situ) PMID:11118897
- Nhs: (TS27, northern) PMID:14564667; (TS25, northern) PMID:14564667; 1 more
- Stra6: (TS28, northern) PMID:9203140
- Elf5: (TS24, northern) PMID:9840936
- Plppr5: (TS28, immunohistochemistry) PMID:35496908
- Itch (itchy, E3 ubiquitin protein ligase): (TS22, RNA in situ) PMID:23106268; (TS28, knock-in reporter) PMID:24194600
- P3h2: (TS28, RT-PCR) PMID:19652424
- Ltbp1: (TS28, northern) PMID:12711389
- Hopx (HOP homeobox): (TS28, northern) PMID:12297045; (TS28, northern) PMID:12297046; 5 more
- Nectin2: (TS26, RNA in situ) PMID:24952961; (TS28, RNA in situ) PMID:24952961; 2 more
- Rbm15b: (TS21, RT-PCR) PMID:16033648; (TS27, RT-PCR) PMID:16033648
- Sall4 (spalt like transcription factor 4): (TS28, RT-PCR) PMID:19476507
- Syt15: (TS28, RT-PCR) PMID:12788067
- Gprc5a: (TS28, northern) PMID:15677768
- Usp11: (TS23, RNA in situ) PMID:21267068
- Pierce1: (TS28, RT-PCR) PMID:27305836
- Pde4c: (TS28, knock-in reporter) PMID:24194600
- Pkia: (TS23, RNA in situ) PMID:21267068; (TS28, RT-PCR)
- Gja1: (TS21, RNA in situ) PMID:24952961; (TS26, northern) PMID:12638734; 17 more
- Nat8f5: (TS28, knock-in reporter) PMID:24194600
- Ctxn1: (TS24, northern) PMID:8336151; (TS22, northern) PMID:8336151; 3 more
- Cpsf7 (cleavage and polyadenylation specific factor 7): (TS21, RT-PCR) PMID:16033648
- Cyp2e1: (TS28, RT-PCR) PMID:15752708
- Thbs4: (TS28, RT-PCR); (TS28, knock-in reporter)
- Rbm34: (TS27, RT-PCR) PMID:16033648; (TS28, knock-in reporter) PMID:24194600; 1 more
- Cacnb4: (TS22, RNA in situ) PMID:9530629; (TS28, western) PMID:19723630; 1 more
- Map3k4: (TS24, RNA in situ) PMID:17145501; (TS28, RNA in situ) PMID:17145501; 1 more
- Aff3: (TS28, RT-PCR) PMID:12079280; (TS28, northern) PMID:16024815; 7 more
- Csdc2: (TS28, RNA in situ) PMID:24952961; (TS21, RNA in situ) PMID:24952961; 3 more
- Plcd4: (TS28, knock-in reporter) PMID:24194600
- Cdk13: (TS21, western) PMID:24999027; (TS26, western) PMID:24999027; 5 more
- Bcl2l2: (TS28, RT-PCR)
- Trappc4: (TS23, RNA in situ) PMID:21267068
- Thsd1: (TS28, northern) PMID:16455951; (TS28, RT-PCR) PMID:16455951
- Poglut1: (TS28, western) PMID:21490058; (TS27, western) PMID:21490058
- Lima1: (TS28, knock-in reporter) PMID:24194600; (TS28, RT-PCR) PMID:11179679
- Nkx6-2: (TS26, RNA in situ) PMID:24952961; (TS19, RNA in situ) PMID:24952961; 3 more
- Nav2: (TS20, RNA in situ) PMID:32081718; (TS27, RNA in situ) PMID:32081718; 4 more
- Pcdhgc4 (protocadherin gamma subfamily C, 4): (TS27, northern) PMID:15964765; (TS25, northern) PMID:15964765; 2 more
- Hrh2: (TS28, RT-PCR) PMID:10821762
- Rexo5: (TS27, RT-PCR) PMID:16033648; (TS21, RT-PCR) PMID:16033648
- Hgs: (TS28, northern) PMID:7565774; (TS28, western) PMID:26115514; 4 more
- Smad4: (TS28, RT-PCR) PMID:24982181; (TS28, northern) PMID:9420335; 5 more
- Atg13: (TS28, knock-in reporter) PMID:24194600
- Tcirg1: (TS28, northern) PMID:10722719; (TS28, northern) PMID:11393791; 2 more
- 4930503L19Rik: (TS28, RT-PCR) PMID:19622765
- H4c11: (TS27, RT-PCR) PMID:21605641; (TS28, RT-PCR) PMID:21605641
- Pou5f2: (TS26, RNA in situ) PMID:24952961; (TS21, RNA in situ) PMID:24952961; 3 more
- Ecel1: (TS26, RNA in situ) PMID:24952961; (TS21, RNA in situ) PMID:24952961; 3 more
- Clca3b: (TS27, RT-PCR) PMID:19210762; (TS28, RT-PCR) PMID:19210762; 1 more
- Ranbp3: (TS27, RT-PCR) PMID:16033648; (TS21, RT-PCR) PMID:16033648
- Panx2: (TS28, knock-in reporter) PMID:24194600
- Bgn (biglycan): (TS28, northern) PMID:11152695
- Il15: (TS28, knock-in reporter) PMID:24194600
- Dsg1c: (TS28, RNA in situ) PMID:24952961
- Cttnbp2: (TS24, RNA in situ) PMID:24952961; (TS28, RNA in situ) PMID:24952961; 4 more
- Tarbp2: (TS27, RT-PCR) PMID:16033648; (TS21, RT-PCR) PMID:29467169; 1 more
- Atp1b2: (TS28, western) PMID:10837135; (TS28, western) PMID:28373281; 6 more
- Tmem198: (TS23, RNA in situ) PMID:21267068
- Atp8a2: (TS26, RNA in situ) PMID:20683487; (TS22, RNA in situ) PMID:20683487; 3 more
- Tmeff1: (TS28, RT-PCR) PMID:11025219; (TS19, RNA in situ) PMID:11404089; 3 more
- Kmt2d: (TS21, RNA in situ) PMID:24952961; (TS28, RNA in situ) PMID:24952961; 5 more
- Tppp3: (TS28, RT-PCR) PMID:15537664
- Ppp2ca: (TS28, northern) PMID:9770493; (TS28, western) PMID:17499977
- Mir503: (TS22, RT-PCR) PMID:27512039; (TS26, RT-PCR) PMID:41213800
- Mir206: (TS23, RT-PCR) PMID:37679839
- Sohlh2: (TS28, RT-PCR) PMID:22805237
- Orai1: (TS28, knock-in reporter) PMID:24194600
- Csf1r: (TS19, RNA in situ) PMID:24952961; (TS19, RNA in situ) PMID:10381505; 12 more
- Pcgf1: (TS28, knock-in reporter) PMID:24194600; (TS28, northern) PMID:11287196
- Fmr1: (TS25, western) PMID:32434143; (TS19, RNA in situ) PMID:24952961; 8 more
- Ctnnd1: (TS19, RNA in situ) PMID:24952961; (TS26, RNA in situ) PMID:24952961; 5 more
- Dll1: (TS19, RNA in situ) PMID:24952961; (TS28, RNA in situ) PMID:24952961; 5 more
- Golga7: (TS28, knock-in reporter) PMID:24194600
- Ythdf3: (TS26, RT-PCR) PMID:35874829
- Gsdme: (TS28, RT-PCR); (TS28, northern) PMID:8649829
- Gapdh: (TS24, RT-PCR) PMID:19998061; (TS20, RT-PCR) PMID:19998061; 3 more
- Slc2a8: (TS28, western) PMID:10860996; (TS28, northern) PMID:10860996; 1 more
- Sptssb: (TS28, knock-in reporter) PMID:24194600
- Arhgef10: (TS28, northern) PMID:12799088; (TS25, northern) PMID:12799088; 3 more
- Bckdk: (TS28, RT-PCR) PMID:9611264; (TS28, western) PMID:9611264
- Fadd (Fas associated via death domain): (TS28, RT-PCR); (TS19, RNA in situ) PMID:9506948
- Atp5f1a: (TS27, western) PMID:27215380; (TS25, western) PMID:27215380; 2 more
- Polk: (TS28, RT-PCR) PMID:11733032; (TS28, northern) PMID:12509270
- Atf1: (TS19, RNA in situ) PMID:24952961; (TS28, RT-PCR) PMID:19776387; 1 more
- Il17d: (TS23, RNA in situ) PMID:21267068
- Pes1: (TS28, knock-in reporter) PMID:24194600; (TS28, northern) PMID:11112348
- Paxx: (TS28, western) PMID:27798842
- Crh: (TS26, RNA in situ) PMID:24952961; (TS19, RNA in situ) PMID:24952961; 4 more
- Hip1r: (TS28, western) PMID:10613908; (TS28, northern) PMID:10613908
- Zbtb35 (zinc finger and BTB domain containing 35): (TS28, RT-PCR) PMID:12163020
- Mdk: (TS22, immunohistochemistry) PMID:7867507; (TS19, immunohistochemistry) PMID:8537330; 7 more
- Ica1: (TS28, western) PMID:18032668; (TS28, western) PMID:8603775; 6 more
- Dclk1: (TS28, western) PMID:10533048; (TS28, western) PMID:18075264; 20 more
- Wdr19: (TS28, northern) PMID:12906858
- Havcr1 (hepatitis A virus cellular receptor 1): (TS18, RT-PCR) PMID:24316337; (TS20, RT-PCR) PMID:24316337
- Col4a1: (TS17, immunohistochemistry) PMID:38570687; (TS28, RT-PCR); 6 more
- Mrps18b: (TS28, RT-PCR) PMID:32987154
- Gcdh: (TS28, RT-PCR)
- Ajap1: (TS28, knock-in reporter) PMID:24194600
- Mrpl43: (TS28, RT-PCR) PMID:32987154
- Plpp7: (TS28, RT-PCR) PMID:33514739
- Slc27a2: (TS27, northern) PMID:9559670; (TS26, northern) PMID:9559670; 2 more
- Fgfrl1: (TS28, RNA in situ) PMID:24952961; (TS24, RNA in situ) PMID:24952961; 4 more
- Safb: (TS28, western) PMID:15798188; (TS28, RT-PCR) PMID:15798188; 2 more
- Pde11a (phosphodiesterase 11A): (TS21, RNA in situ) PMID:24952961; (TS24, RNA in situ) PMID:24952961; 3 more
- Eif2s3y: (TS23, RT-PCR) PMID:37679839; (TS27, RT-PCR) PMID:12023983; 5 more
- Rcan2: (TS28, RT-PCR) PMID:25783055
- Col13a1: (TS24, RNA in situ) PMID:24952961; (TS26, RNA in situ) PMID:24952961; 2 more
- Pttg1ip: (TS17, RNA in situ) PMID:12466854; (TS28, RT-PCR) PMID:12466854
- Gramd1c: (TS28, knock-in reporter) PMID:24194600
- Gpc6: (TS17, RNA in situ) PMID:17107664
- Adad1: (TS21, RT-PCR) PMID:16033648
- Abcg2: (TS23, western) PMID:21159928; (TS27, RNA in situ) PMID:14651920; 6 more
- Sh3pxd2a: (TS28, northern) PMID:9687503
- Agpat4: (TS28, knock-in reporter) PMID:24194600
- Bcl11a: (TS28, RT-PCR) PMID:10744719; (TS28, northern) PMID:10757802; 7 more
- Zfhx3: (TS28, RT-PCR) PMID:10873665; (TS28, RT-PCR) PMID:23300874; 16 more
- A930011G23Rik: (TS23, RNA in situ) PMID:21267068
- Fbxo2 (F-box protein 2): (TS28, northern) PMID:12939278
- Col4a5 (collagen, type IV, alpha 5): (TS28, RNA in situ) PMID:24952961; (TS22, RNA in situ) PMID:15582152; 6 more
- Araf: (TS28, northern) PMID:10704835; (TS24, northern) PMID:1690378
- Tln2: (TS28, western) PMID:22925892
- Chmp1a: (TS23, RT-PCR) PMID:37679839
- Stag2: (TS25, western) PMID:22415368; (TS25, RT-PCR) PMID:22415368; 1 more
- Elf1: (TS28, RNA in situ) PMID:24952961; (TS26, RNA in situ) PMID:24952961; 3 more
- D11Pas48: (TS28, RT-PCR) PMID:12383505
- Mx1: (TS28, RT-PCR) PMID:12466854
- Alad: (TS28, nuclease S1) PMID:8692689
- Abcg8: (TS28, knock-in reporter) PMID:24194600
- Prdm8 (PR domain containing 8): (TS28, RT-PCR) PMID:19616129; (TS28, northern) PMID:19616129
- Glra4: (TS19, RNA in situ) PMID:24952961; (TS28, RNA in situ) PMID:24952961; 3 more
- Aldh1a3: (TS17, RT-PCR) PMID:18399539; (TS24, RNA in situ) PMID:24952961; 7 more
- Vat1: (TS26, RNA in situ) PMID:24952961; (TS19, RNA in situ) PMID:24952961; 3 more
- Prpf6: (TS27, RT-PCR) PMID:16033648; (TS21, RT-PCR) PMID:16033648; 1 more
- Gabbr2: (TS21, RNA in situ) PMID:24952961; (TS28, RNA in situ) PMID:24952961; 4 more
- Intu: (TS28, western) PMID:20067783
- Cacna2d3 (calcium channel, voltage-dependent, alpha2/delta subunit 3): (TS28, RNA in situ) PMID:24952961; (TS19, RNA in situ) PMID:24952961; 5 more
- Rb1: (TS26, RNA in situ) PMID:24952961; (TS17, RNA in situ) PMID:9150384; 12 more
- Pcna (proliferating cell nuclear antigen): (TS28, western) PMID:10891596; (TS28, western) PMID:34046991; 21 more
- Fermt3: (TS28, RT-PCR) PMID:16876785; (TS28, northern) PMID:16876785; 1 more
- Dhx40: (TS28, knock-in reporter) PMID:24194600
- Nckap1l: (TS28, RT-PCR) PMID:19015308
- D11Pas27: (TS28, RT-PCR) PMID:12383505
- Mecom: (TS28, northern) PMID:1893871
- Pcdhb5: (TS17, RT-PCR) PMID:18279309; (TS26, RT-PCR) PMID:18279309; 5 more
- Impact: (TS22, RT-PCR) PMID:20168089; (TS26, RT-PCR) PMID:32324833; 1 more
- Kat2a (K(lysine) acetyltransferase 2A): (TS25, RNA in situ) PMID:14651920; (TS28, northern) PMID:9742083; 2 more
- Dennd2d: (TS28, knock-in reporter) PMID:24194600
- Hint1: (TS28, western) PMID:9770345
- Pag1: (TS28, RNA in situ) PMID:21915273; (TS27, RT-PCR) PMID:21915273; 3 more
- Kcnf1 (potassium voltage-gated channel, subfamily F, member 1): (TS28, RT-PCR) PMID:31202927
- Msi1: (TS22, western) PMID:36473869; (TS27, RT-PCR) PMID:16033648; 10 more
- Mdp1: (TS28, knock-in reporter) PMID:24194600
- Gga2 (golgi associated, gamma adaptin ear containing, ARF binding protein 2): (TS28, western) PMID:22291915; (TS27, western) PMID:22291915; 2 more
- Ldah: (TS28, knock-in reporter) PMID:24194600
- Nusap1: (TS21, RNA in situ) PMID:20807801; (TS28, RT-PCR) PMID:20807801; 1 more
- Sbk1 (SH3-binding kinase 1): (TS28, knock-in reporter) PMID:24194600
- Aff2: (TS28, RT-PCR) PMID:11923441; (TS23, RT-PCR) PMID:37679839
- Ampd1: (TS26, western) PMID:27775065; (TS26, RT-PCR) PMID:27775065
- Oxtr: (TS20, RT-PCR) PMID:16249339; (TS28, RT-PCR) PMID:16249339; 14 more
- Zfp185: (TS28, northern) PMID:8828036; (TS27, RT-PCR) PMID:15908953; 1 more
- Lama1: (TS28, RNA in situ) PMID:24952961; (TS26, RNA in situ) PMID:24952961; 5 more
- Thbd (thrombomodulin): (TS28, immunohistochemistry) PMID:28306049; (TS19, immunohistochemistry) PMID:28306049
- Mtf2: (TS24, RNA in situ) PMID:24952961; (TS21, RNA in situ) PMID:24952961; 5 more
- Rcn3: (TS22, RNA in situ) PMID:15582152; (TS24, RNA in situ) PMID:15582152
- Gfod1: (TS28, knock-in reporter) PMID:24194600
- Rgp1: (TS28, knock-in reporter) PMID:24194600
- C1qtnf3: (TS28, knock-in reporter) PMID:24194600
- Gpr88: (TS26, RNA in situ) PMID:24952961; (TS24, RNA in situ) PMID:24952961; 2 more
- Kcnip2: (TS28, RT-PCR) PMID:16112838; (TS28, RNA in situ) PMID:24952961; 6 more
- Rac3 (Rac family small GTPase 3): (TS19, RNA in situ) PMID:24952961; (TS21, RNA in situ) PMID:24952961; 4 more
- Mir338: (TS27, RT-PCR) PMID:28494198; (TS17, RT-PCR) PMID:28494198; 5 more
- Unk: (TS28, western) PMID:25737280; (TS24, western) PMID:25737280; 3 more
- Letmd1: (TS28, RNA in situ) PMID:24952961; (TS19, RNA in situ) PMID:24952961
- Dnajc16 (DnaJ heat shock protein family (Hsp40) member C16): (TS28, knock-in reporter) PMID:24194600
- Nudt5: (TS28, knock-in reporter) PMID:24194600
- Ecpas: (TS27, western) PMID:31910261; (TS28, western) PMID:31910261
- Cntn3: (TS21, RNA in situ) PMID:24952961; (TS26, RNA in situ) PMID:24952961; 3 more
- Cep250: (TS28, RT-PCR)
- Pcdh10: (TS28, RNA in situ) PMID:24952961; (TS24, RNA in situ) PMID:24952961; 3 more
- Dock6: (TS28, RT-PCR) PMID:21820096
- 6430411K18Rik: (TS28, northern) PMID:19194500; (TS28, RT-PCR) PMID:19194500
- Paqr7: (TS28, knock-in reporter) PMID:24194600; (TS28, RT-PCR) PMID:21574244; 1 more
- Cyp2u1: (TS28, RT-PCR) PMID:15752708; (TS28, knock-in reporter) PMID:24194600
- Gpm6a: (TS23, RNA in situ) PMID:21267068
- Pak6: (TS28, northern) PMID:14517284; (TS23, RNA in situ) PMID:21267068
- Brsk1: (TS23, western) PMID:23275438; (TS28, western) PMID:23275438; 1 more
- Atad3a: (TS28, RT-PCR) PMID:24239551; (TS26, western) PMID:24239551; 4 more
- 2310061I04Rik: (TS28, RT-PCR) PMID:17431699; (TS21, RT-PCR) PMID:17431699
- Ptbp3: (TS21, RT-PCR) PMID:16033648
- Chrnb3: (TS26, RNA in situ) PMID:24952961; (TS21, RNA in situ) PMID:24952961; 3 more
- Acvr2b: (TS21, RNA in situ) PMID:24952961; (TS21, RNA in situ) PMID:7821227; 8 more
- Cln3: (TS27, RNA in situ) PMID:27453211; (TS28, RNA in situ) PMID:27453211; 1 more
- Enpp5: (TS28, knock-in reporter) PMID:24194600
- Tfap2c: (TS26, RNA in situ) PMID:24952961; (TS28, RNA in situ) PMID:24952961; 3 more
- Fermt1: (TS28, RT-PCR) PMID:16876785; (TS28, northern) PMID:16876785
- Man1a2: (TS26, RT-PCR) PMID:27775065; (TS28, northern) PMID:17121831; 2 more
- Six6 (sine oculis-related homeobox 6): (TS28, RT-PCR) PMID:15703187; (TS19, RNA in situ) PMID:24952961; 5 more
- Smyd1: (TS28, RT-PCR) PMID:20305823
- Nup133: (TS28, knock-in reporter) PMID:24194600
- Ccdc39: (TS27, RT-PCR) PMID:29317443; (TS28, western) PMID:29317443; 1 more
- Rusc1: (TS23, RNA in situ) PMID:21267068
- Runx3: (TS28, nuclease S1) PMID:11483356
- Phox2a: (TS19, RNA in situ) PMID:24952961; (TS24, RNA in situ) PMID:24952961; 4 more
- Tcte2: (TS23, RNA in situ) PMID:21267068
- Grk6: (TS28, northern) PMID:10506199
- Abca12: (TS28, RT-PCR) PMID:24293640
- Amer3: (TS17, RNA in situ) PMID:20503382
- Wfdc3: (TS28, RT-PCR) PMID:12909348
- Frem2: (TS28, RNA in situ) PMID:24952961; (TS26, RNA in situ) PMID:24952961; 3 more
- Trim25: (TS28, northern) PMID:7592654
- Mir125a: (TS27, northern) PMID:15845075; (TS24, northern) PMID:15845075; 5 more
- DXHXS1104: (TS28, RT-PCR) PMID:8828036
- Klf9 (Kruppel-like transcription factor 9): (TS21, RT-PCR) PMID:34248495; (TS26, RNA in situ) PMID:34248495; 1 more
- B3galnt1: (TS21, RT-PCR) PMID:17431699; (TS28, RT-PCR); 1 more
- Ywhaq: (TS20, RT-PCR) PMID:19998061; (TS28, RT-PCR); 2 more
- Mamdc2: (TS28, RT-PCR) PMID:31202927
- Hes1: (TS26, RNA in situ) PMID:24952961; (TS21, RNA in situ) PMID:24952961; 7 more
- Zfp1: (TS28, northern) PMID:2574853
- Fhod1: (TS23, RT-PCR) PMID:26272686; (TS28, RT-PCR) PMID:26272686; 2 more
- Cat: (TS23, western) PMID:19466610; (TS23, RT-PCR) PMID:19466610; 7 more
- Sparc: (TS28, northern) PMID:3384223; (TS24, RNA in situ) PMID:24952961; 9 more
- Snca: (TS21, RNA in situ) PMID:24952961; (TS28, northern) PMID:9601701; 6 more
- Prnd: (TS27, RT-PCR) PMID:32895288; (TS28, RT-PCR) PMID:10525406; 1 more
- Map2k1: (TS22, northern) PMID:9149902; (TS28, northern) PMID:9149902; 3 more
- Myo10: (TS28, western) PMID:30679680; (TS28, northern) PMID:10799329
- Fam181a: (TS19, RNA in situ) PMID:26407640; (TS17, RNA in situ) PMID:26407640
- Fgfbp1: (TS21, RNA in situ) PMID:24952961; (TS28, RNA in situ) PMID:24952961; 3 more
- Ptprz1: (TS19, RNA in situ) PMID:24952961; (TS23, northern) PMID:12700241; 19 more
- Kcnj3: (TS28, knock-in reporter) PMID:24194600; (TS28, RT-PCR)
- Socs2: (TS22, northern) PMID:10867663; (TS27, northern) PMID:10867663; 4 more
- Sh3tc2: (TS28, knock-in reporter) PMID:24194600
- Cracd: (TS22, RNA in situ) PMID:31234534
- Gm2a: (TS27, RT-PCR) PMID:17883393; (TS24, RT-PCR) PMID:17883393; 6 more
- Ccnd1: (TS17, RT-PCR) PMID:28340616; (TS28, western) PMID:10380928; 14 more
- Dipk2a: (TS20, RNA in situ) PMID:18651652
- Kdm5a (lysine demethylase 5A): (TS22, RNA in situ) PMID:15582152; (TS24, RNA in situ) PMID:15582152
- Snrnp35 (small nuclear ribonucleoprotein 35 (U11/U12)): (TS21, RT-PCR) PMID:16033648; (TS27, RT-PCR) PMID:16033648
- Arnt2: (TS24, RNA in situ) PMID:24952961; (TS19, RNA in situ) PMID:24952961; 7 more
- Dgkd: (TS28, RT-PCR) PMID:17021016
- Mepce: (TS28, knock-in reporter) PMID:24194600
- Dhx16: (TS28, knock-in reporter) PMID:24194600
- Moxd1: (TS28, knock-in reporter) PMID:24194600
- Pbrm1: (TS19, RNA in situ) PMID:24952961; (TS24, RNA in situ) PMID:24952961; 3 more
- Tle5: (TS17, RNA in situ) PMID:24146773; (TS28, northern) PMID:7916324; 7 more
- Asns: (TS28, RNA in situ) PMID:24139043
- Slc7a4: (TS23, RNA in situ) PMID:21267068
- Myt1: (TS23, RT-PCR) PMID:12351189; (TS23, RT-PCR) PMID:24214099; 17 more
- Hdac5 (histone deacetylase 5): (TS28, RT-PCR) PMID:28028172; (TS28, RT-PCR) PMID:31600191; 5 more
- Inpp4a: (TS28, RT-PCR) PMID:17540781
- Sdhaf1: (TS28, knock-in reporter) PMID:24194600
- P2ry1: (TS28, RT-PCR)
- Ascc2: (TS28, knock-in reporter) PMID:24194600
- Donson: (TS17, RNA in situ) PMID:12466854; (TS27, RT-PCR) PMID:12466855; 2 more
- Cyp39a1 (cytochrome P450, family 39, subfamily a, polypeptide 1): (TS26, RNA in situ) PMID:24952961; (TS28, RT-PCR) PMID:12745259; 2 more
- Tuba3b: (TS28, RT-PCR) PMID:34326397; (TS23, RNA in situ) PMID:21267068
- Pnpt1: (TS27, RT-PCR) PMID:16033648; (TS21, RT-PCR) PMID:16033648
- Med11: (TS28, knock-in reporter) PMID:24194600
- Fh1: (TS28, northern) PMID:9032278
- Hdac9: (TS20, RNA in situ) PMID:11390982; (TS28, RT-PCR) PMID:31202927; 4 more
- Pot1a: (TS28, RT-PCR) PMID:16839877; (TS28, RT-PCR) PMID:16839876
- Mfap2: (TS24, RNA in situ) PMID:15582152; (TS22, RNA in situ) PMID:15582152
- Atp6v0a1 (ATPase, H+ transporting, lysosomal V0 subunit A1): (TS28, RT-PCR) PMID:10702241; (TS28, northern) PMID:10702241; 1 more
- Cdkn2b: (TS28, northern) PMID:10498883; (TS28, RT-PCR) PMID:9244355
- Rtl8b: (TS23, RNA in situ) PMID:21267068
- Ist1: (TS23, RNA in situ) PMID:21267068
- Mipol1: (TS28, knock-in reporter) PMID:24194600
- Tgif2: (TS26, RNA in situ) PMID:24952961; (TS19, RNA in situ) PMID:24952961; 3 more
- Trim28 (tripartite motif-containing 28): (TS21, RNA in situ) PMID:24952961; (TS28, northern) PMID:8986806; 4 more
- Sulf1: (TS19, RNA in situ) PMID:17593974; (TS17, RNA in situ) PMID:17593974
- Arid1b: (TS22, immunohistochemistry) PMID:29184203
- Snf8: (TS21, RNA in situ) PMID:24952961; (TS19, RNA in situ) PMID:24952961; 3 more
- Ifih1: (TS27, RT-PCR) PMID:32277054; (TS17, RT-PCR) PMID:32277054; 2 more
- Mir10b: (TS23, RT-PCR) PMID:37679839
- Cd47: (TS25, RNA in situ) PMID:25288019; (TS19, RNA in situ) PMID:24952961; 7 more
- Shroom4: (TS28, RT-PCR) PMID:16249884
- Gadd45a: (TS17, RT-PCR) PMID:22970179
- Akap7: (TS28, knock-in reporter) PMID:24194600; (TS28, western) PMID:21224388
- Numbl: (TS28, northern) PMID:9169836; (TS28, RNase protection) PMID:9169836; 2 more
- Atp1a3 (ATPase, Na+/K+ transporting, alpha 3 polypeptide): (TS17, RNA in situ) PMID:8203495; (TS28, western) PMID:10837135; 6 more
- Cct4: (TS28, knock-in reporter) PMID:24194600
- Nnat: (TS21, RNA in situ) PMID:24952961; (TS19, RNA in situ) PMID:24952961; 6 more
- Arl4a: (TS27, RNA in situ) PMID:10980193; (TS22, RNA in situ) PMID:10980193; 2 more
- Lfng: (TS28, northern) PMID:10341080
- Rtl9: (TS28, RT-PCR) PMID:15716091
- Chst2: (TS26, RNA in situ) PMID:24952961; (TS28, RNA in situ) PMID:24952961; 7 more
- Zfp92: (TS28, RT-PCR) PMID:8828036; (TS27, RT-PCR) PMID:15908953
- Serpinb9: (TS28, northern) PMID:9182575
- B3galt5: (TS27, RT-PCR) PMID:12466855; (TS28, RT-PCR) PMID:12466854; 3 more
- Abt1: (TS28, northern) PMID:10648625; (TS23, RNA in situ) PMID:21267068; 5 more
- Akt2: (TS28, RT-PCR) PMID:12783884; (TS28, western) PMID:20665729; 2 more
- Dazl (deleted in azoospermia-like): (TS27, RT-PCR) PMID:16033648; (TS21, RT-PCR) PMID:16033648
- Myl6b: (TS23, RNA in situ) PMID:21267068
- Slc18a3: (TS19, RNA in situ) PMID:24952961; (TS26, RNA in situ) PMID:24952961; 5 more
- Zfpm2: (TS21, RNA in situ) PMID:24952961; (TS19, RNA in situ) PMID:24952961; 8 more
- C1qtnf9: (TS28, RT-PCR) PMID:18787108
- Lingo1: (TS27, western) PMID:20573699; (TS28, western) PMID:18186492; 2 more
- Syncrip: (TS28, western) PMID:22357624; (TS21, RT-PCR) PMID:16033648; 2 more
- Got1: (TS28, knock-in reporter) PMID:24194600; (TS23, RNA in situ) PMID:21267068
- Ltbr: (TS28, northern) PMID:8586432; (TS28, RT-PCR)
- Zic5: (TS26, RNA in situ) PMID:24952961; (TS28, RNA in situ) PMID:24952961; 4 more
- Deaf1: (TS19, RNA in situ) PMID:24952961; (TS28, RNA in situ) PMID:24952961; 5 more
- Nek6: (TS28, northern) PMID:10964517
- Pou3f3 (POU domain, class 3, transcription factor 3): (TS17, RT-PCR) PMID:19147497; (TS26, RNA in situ) PMID:24952961; 6 more
- Chordc1: (TS23, RNA in situ) PMID:21267068
- Foxj3: (TS22, RNA in situ) PMID:21122108; (TS24, RNA in situ) PMID:24952961; 5 more
- Calu: (TS28, western) PMID:22178608; (TS28, northern) PMID:9218460; 7 more
- Ubap1: (TS26, western) PMID:38402586; (TS26, RT-PCR) PMID:38402586; 8 more
- Kat6a: (TS22, RNA in situ) PMID:21122108
- Sdhd (succinate dehydrogenase complex, subunit D, integral membrane protein): (TS28, RT-PCR) PMID:15939374
- Taf6: (TS21, RNA in situ) PMID:24952961; (TS26, RNA in situ) PMID:24952961; 3 more
- Faf1: (TS28, RT-PCR); (TS23, RT-PCR) PMID:22923088; 2 more
- Tnfrsf11b: (TS28, northern) PMID:9108485
- Snord115: (TS26, northern) PMID:18166085; (TS23, northern) PMID:18166085; 2 more
- Fgl2: (TS28, RNA in situ) PMID:24952961; (TS26, RNA in situ) PMID:24952961; 4 more
- Glra1: (TS28, RNA in situ) PMID:24952961; (TS24, RNA in situ) PMID:24952961; 3 more
- Fig4: (TS28, western) PMID:22157617; (TS27, western) PMID:22157617; 1 more
- Esrrb: (TS19, RNA in situ) PMID:24952961; (TS21, RT-PCR) PMID:15003627; 5 more
- Eif3c: (TS24, RNA in situ) PMID:15582152; (TS22, RNA in situ) PMID:15582152
- Pdc: (TS23, RNA in situ) PMID:21267068
- Cul9 (cullin 9): (TS28, western) PMID:21487039
- Chtop: (TS28, western) PMID:38331934; (TS26, western) PMID:38331934; 3 more
- Tmem63b: (TS23, RNA in situ) PMID:21267068
- Fam220a: (TS28, northern) PMID:23917203
- Uchl1: (TS22, immunohistochemistry) PMID:14562616; (TS28, western) PMID:19914172; 10 more
- Ca3: (TS26, RNA in situ) PMID:24952961; (TS28, RNA in situ) PMID:24952961; 2 more
- Pcdhb20: (TS25, RT-PCR) PMID:23920377; (TS25, RT-PCR) PMID:22415368
- Lrrc14: (TS28, northern) PMID:19720120
- Frat2: (TS21, RNA in situ) PMID:24952961; (TS26, RNA in situ) PMID:24952961; 3 more
- Pabpc4: (TS27, RT-PCR) PMID:16033648; (TS21, RT-PCR) PMID:16033648
- Tbx1: (TS28, northern) PMID:11412027; (TS28, RT-PCR) PMID:11709542; 1 more
- Smyd3: (TS28, northern) PMID:16805913
- Cdca5: (TS28, knock-in reporter) PMID:24194600
- Gabrb3: (TS22, RT-PCR) PMID:20333300; (TS23, RNA in situ) PMID:21267068; 7 more
- Meak7: (TS28, RT-PCR) PMID:26668325
- Mirlet7c-2: (TS23, northern) PMID:15845075
- Acvr1b: (TS24, RNA in situ) PMID:24952961; (TS28, northern) PMID:7577669; 5 more
- Stau2: (TS21, RT-PCR) PMID:16033648; (TS28, RT-PCR) PMID:18585410; 1 more
- Mark2: (TS28, western) PMID:16123238; (TS26, western) PMID:17442826
- Zbtb8os: (TS28, northern) PMID:7607678; (TS28, RT-PCR) PMID:7607678
- Gtf2ird1: (TS21, immunohistochemistry) PMID:12971990; (TS24, immunohistochemistry) PMID:12971990; 8 more
- Gabrp: (TS28, knock-in reporter)
- Chrna2: (TS24, RNA in situ) PMID:24952961; (TS25, northern) PMID:10095079; 9 more
- Otud6b: (TS28, knock-in reporter) PMID:24194600; (TS28, knock-in reporter) PMID:28343629
- Rabl6: (TS28, knock-in reporter) PMID:24194600
- Tie1: (TS23, RT-PCR) PMID:12554357; (TS24, RNA in situ) PMID:24952961; 12 more
- Dop1b: (TS28, RT-PCR) PMID:12466854; (TS17, RNA in situ) PMID:12466854
- Banp: (TS28, northern) PMID:10940556
- Dpf2: (TS22, northern) PMID:10602997; (TS21, northern) PMID:10602997; 3 more
- Dmrta1: (TS20, RNA in situ) PMID:41630050; (TS22, RT-PCR) PMID:12609607; 1 more
- Mpc2: (TS28, western) PMID:27215380; (TS27, western) PMID:27215380; 4 more
- C5ar1: (TS22, RT-PCR) PMID:28455369; (TS26, RT-PCR) PMID:28455369; 2 more
- Amelx: (TS17, immunohistochemistry) PMID:19097165; (TS22, immunohistochemistry) PMID:19097165; 3 more
- Lrp5: (TS28, northern) PMID:10049586; (TS28, RT-PCR)
- Adarb1: (TS27, RT-PCR) PMID:19420382; (TS27, RT-PCR) PMID:16033648; 11 more
- Arhgap8: (TS28, immunohistochemistry) PMID:41862576
- Arhgap35: (TS23, western) PMID:11044403; (TS21, western) PMID:11044403; 13 more
- Abi2: (TS27, RNA in situ) PMID:10995551; (TS26, western) PMID:10995551; 4 more
- Mirlet7f-1: (TS28, RT-PCR) PMID:31354981
- Greb1l: (TS23, RT-PCR) PMID:29100090
- Hmg20b: (TS28, RNA in situ) PMID:24952961; (TS21, western) PMID:39395799; 5 more
- Macroh2a1: (TS28, western) PMID:34046991; (TS24, immunohistochemistry) PMID:34046991; 1 more
- Lgals3: (TS28, knock-in reporter) PMID:24194600
- Itga5: (TS22, northern) PMID:8821033; (TS28, RT-PCR); 1 more
- Dyrk1a: (TS26, western) PMID:16924111; (TS28, RT-PCR) PMID:11159515; 12 more
- Mecp2: (TS28, northern) PMID:15780747; (TS28, northern) PMID:11809720; 7 more
- Cradd: (TS19, knock-in reporter) PMID:15865046; (TS20, knock-in reporter) PMID:15865046; 2 more
- Lmx1b: (TS24, RNA in situ) PMID:24952961; (TS26, RNA in situ) PMID:24952961; 5 more
- Lhfpl4 (lipoma HMGIC fusion partner-like protein 4): (TS28, RT-PCR) PMID:26964900
- Gria4: (TS21, RNA in situ) PMID:24952961; (TS28, RT-PCR); 5 more
- Pla2g15: (TS28, RT-PCR) PMID:15537664
- Rbm41: (TS27, RT-PCR) PMID:16033648; (TS21, RT-PCR) PMID:16033648
- Mrps2: (TS28, RT-PCR) PMID:32987154
- Hoxa3: (TS24, RNA in situ) PMID:24952961; (TS28, RNA in situ) PMID:24952961; 4 more
- Gna15: (TS28, western) PMID:9687499; (TS28, RT-PCR) PMID:8858601
- Syne2: (TS20, immunohistochemistry) PMID:30220251; (TS28, RT-PCR) PMID:22826121
- Nme3: (TS28, northern) PMID:12383506; (TS17, RNA in situ) PMID:16082520
- Rnf10: (TS28, knock-in reporter) PMID:24194600
- Ssc5d: (TS28, RT-PCR) PMID:21217009
- Nxt1: (TS21, RT-PCR) PMID:16033648; (TS27, RT-PCR) PMID:16033648
- Dcdc5: (TS28, western) PMID:16869982
- Cldn17: (TS28, RT-PCR) PMID:12466854; (TS17, RNA in situ) PMID:12466854
- Srsf11: (TS21, RT-PCR) PMID:16033648; (TS27, RT-PCR) PMID:16033648; 1 more
- Lrrk1: (TS19, RT-PCR) PMID:18045479; (TS28, knock-in reporter) PMID:24194600; 5 more

Structure: brain
Identifier: EMAPA:16894
Parent terms: is a organ; part of central nervous system; part of head
Child terms with annotated genes: forebrain (9265); hindbrain (7018); midbrain (5710); brain venous system (4); brain meninges (305); brain ventricle (649); brain floor plate (10); brainstem (2765); brain ventricular layer (3784); brain marginal layer (11); brain mantle layer (42); choroid plexus (2708); brain subventricular zone (1341); midbrain-hindbrain junction (202); brain blood vessel (87); brain ependyma (126); brain gray matter (7433); brain vascular element (180); brain white matter (337); circumventricular organ (13); forebrain-midbrain boundary region (1002); brain roof plate (1935); brain ventricle and choroid plexus (2866); neuromere (282)
